Curated gene-disease associations, DisGeNET
Organism: Homo sapiens
Each line gives the genes, then the name.

TONSL -> Spondyloepimetaphyseal dysplasia, sponastrime type
ACAN -> Spondyloepiphyseal Dysplasia, Kimberley Type
CHST3 -> Spondyloepiphyseal dysplasia, Omani type
COL2A1 -> Spondyloepiphyseal dysplasia, congenita
PCYT1A -> Spondylometaphyseal Dysplasia with Cone-Rod Dystrophy
TRIP11 -> Spondylometaphyseal dysplasia with dentinogenesis imperfecta
FN1, COL2A1 -> Spondylometaphyseal dysplasia, 'corner fracture' type
COL2A1 -> Spondylometaphyseal dysplasia, Algerian type
TRPV4 -> Spondylometaphyseal dysplasia, Kozlowski type
GPX4 -> Spondylometaphyseal dysplasia, Sedaghatian type
CFAP410 -> Spondylometaphyseal dysplasia, axial
XYLT2 -> Spondyloocular Syndrome, Autosomal Recessive
COL2A1 -> Spondyloperipheral dysplasia short ulna
RPGRIP1 -> Spontaneous Ocular Nystagmus
FLCN -> Spontaneous pneumothorax
BRCA1 -> Sporadic Breast Carcinoma
APP, APOE -> Sporadic Cerebral Amyloid Angiopathy
RB1 -> Sporadic Retinoblastoma
TP63, BRCA2, CHEK2 -> Squamous Cell Neoplasms
ING1, PTEN, TNFRSF10B -> Squamous cell carcinoma of lip
ING1, PTEN, TNFRSF10B -> Squamous cell carcinoma of the hypopharynx
EGFR -> Squamous cell carcinoma of tongue
TLR4, MMP9, TNF -> Stable angina
CNTNAP2 -> Stammering
ELOVL4 -> Stargardt disease 3
PROM1 -> Stargardt disease 4
TDO2 -> Starvation
SLC29A1 -> Status Epilepticus, Alcohol Withdrawal-Induced
KRT17 -> Steatocystoma multiplex
VAMP2 -> Stereotyped Behavior
MEF2C, CRH, TRH -> Stereotypic Movement Disorder
STS -> Steroid Sulfatase Deficiency Disease
SGPL1, COQ6, TBC1D8B -> Steroid resistant nephrotic syndrome of childhood
SGPL1, COQ6, TBC1D8B -> Steroid-resistant nephrotic syndrome
EMP2 -> Steroid-sensitive nephrotic syndrome
COL2A1 -> Stickler Syndrome, Type I, Nonsyndromic Ocular
COL9A2, COL9A1, COL9A3 -> Stickler syndrome (disorder)
COL11A2, COL2A1 -> Stickler syndrome, type 3
FBN1 -> Stiff Skin Syndrome
TBX4 -> Stiff-Person Syndrome
